Organism: Homo sapiens
Source: Harmonizome dataset CM4AI U2OS Cell Map Protein Localization Assemblies
Set type: biological term
Association: protein-biological term associations from integrated AP-MS interactions and IF imaging
Measurement: association by data aggregation

Genes (14):
- LTBP3 (latent transforming growth factor beta binding protein 3)
- NPC1 (NPC intracellular cholesterol transporter 1)
- TRIM68 (tripartite motif containing 68)
- WLS (Wnt ligand secretion mediator)
- NOAZFP (nucleolar atypical zinc finger)
- POMT2 (protein O-mannosyltransferase 2)
- CERCAM (cerebral endothelial cell adhesion molecule)
- ADAMTS12 (ADAM metallopeptidase with thrombospondin type 1 motif 12)
- ATP11A (ATPase phospholipid transporting 11A)
- ABCA2 (ATP binding cassette subfamily A member 2)
- LYPD1 (LY6/PLAUR domain containing 1)
- OLFM1 (olfactomedin 1)
- ZNF354C (zinc finger protein 354C)
- ZNF696 (zinc finger protein 696)

Gene set: No annotation - 13
